Phenotype: absent vagus nerve
Species: Mus musculus
Database: Mouse Genome Informatics, Mammalian Phenotype annotations of single-gene genotypes
Description: absence of the autonomic, sensory and motor axons of the tenth cranial nerve; it is primarily sensory but also has visceromotor components; it originates in the brain stem and controls many autonomic functions of the heart, lungs, stomach, pharynx, larynx, trachea, esophagus and other gastrointestinal tract components, and also controls some motor functions such as speech; the sensory branches mediate sensation from the pharynx, larynx, thorax and abdomen; it also innervates taste buds in the epiglottis
Identifier: MP:0004571
Synonyms: absent CN-X; absent vagal nerve
Parent terms: is a abnormal vagus nerve morphology

Genes whose perturbation gives this phenotype (1):
- Brd2 (bromodomain containing 2): Brd2<em1(IMPC)Wtsi>/Brd2<em1(IMPC)Wtsi>
